thalassemia
Drosophila melanogaster, Alliance of Genome Resources disease annotations

A microcytic anemia characterized by decreased synthesis of one or more hemoglobin polypeptide chains.

Identifier: DOID:10241
Synonyms: sickle-cell thalassemia with crisis; sickle-cell thalassemia without crisis; thalassemia Hb-S disease with crisis; thalassemia Hb-S disease without crisis; thalassemias
Parent terms: is a microcytic anemia; is a hemoglobinopathy; is a genetic disease
Child terms with annotated genes: alpha thalassemia (7); beta thalassemia (9); Delta-Thalassemia (1)
Evidence codes: IEA electronic annotation

Associated genes (1):
- PPP1R15 (Protein phosphatase 1 regulatory subunit 15): implicated via orthology, IEA based on Ppp1r15a (Mmu)

Further genes annotated to more specific terms (15):
Cph, Eph, GATAd, glob1, Gpxl, GstT1, GstT2, GstT3, GstT4, HBS1, LBR, Piezo, Pzl, srp, XNP
